microRNA set: Highly expressed in Keratinocyte neonatal
Species: Homo sapiens
Database: miEAA, Cellular miRNAome Highly expressed mature

microRNAs (11):
hsa-let-7a-5p hsa-let-7f-5p hsa-miR-100-5p hsa-miR-182-5p hsa-miR-205-5p hsa-miR-21-5p hsa-miR-22-3p hsa-miR-222-3p hsa-miR-26a-5p hsa-miR-27a-3p hsa-miR-92a-3p
